Organism: Homo sapiens
Source: Gene Ontology annotations
Aspect: molecular function
Evidence codes: IDA direct assay

Genes annotated directly (1):
- PRODH2 (proline dehydrogenase 2): enables, IDA PMID:25697095

Further genes annotated to more specific terms (27):
- ALDH4A1 (aldehyde dehydrogenase 4 family member A1)
- A0AAG2SXN7
- MTHFR (methylenetetrahydrofolate reductase)
- ETFDH (electron transfer flavoprotein dehydrogenase)
- MTHFD2 (methylenetetrahydrofolate dehydrogenase (NADP+ dependent) 2, methenyltetrahydrofolate cyclohydrolase)
- PIPOX (pipecolic acid and sarcosine oxidase)
- SMOX (spermine oxidase)
- MTHFD1 (methylenetetrahydrofolate dehydrogenase, cyclohydrolase and formyltetrahydrofolate synthetase 1)
- ALDH1L1 (aldehyde dehydrogenase 1 family member L1)
- DMGDH (dimethylglycine dehydrogenase)
- DHFR (dihydrofolate reductase)
- AIFM2 (AIF family member 2, ferroptosis suppressor)
- QDPR (quinoid dihydropteridine reductase)
- NOXRED1 (NADP dependent oxidoreductase domain containing 1)
- CRYM (crystallin mu)
- SARDH (sarcosine dehydrogenase)
- PRODH (proline dehydrogenase 1)
- PYCR2 (pyrroline-5-carboxylate reductase 2)
- PAOX (polyamine oxidase)
- MTHFD2L (methylenetetrahydrofolate dehydrogenase (NADP+ dependent) 2 like)
- ALDH1L2 (aldehyde dehydrogenase 1 family member L2)
- BLVRB (biliverdin reductase B)
- MTHFD1L (methylenetetrahydrofolate dehydrogenase (NADP+ dependent) 1 like)
- AASS (aminoadipate-semialdehyde synthase)
- DHFR2 (dihydrofolate reductase 2)
- PYCR3 (pyrroline-5-carboxylate reductase 3)
- PYCR1 (pyrroline-5-carboxylate reductase 1)

GO term: oxidoreductase activity, acting on the CH-NH group of donors
Catalysis of an oxidation-reduction (redox) reaction in which a CH-NH group acts as a hydrogen or electron donor and reduces a hydrogen or electron acceptor.
Identifier: GO:0016645
Parent terms: is a oxidoreductase activity
Child terms with annotated genes: oxidoreductase activity, acting on the CH-NH group of donors, NAD or NADP as acceptor (18); oxidoreductase activity, acting on the CH-NH group of donors, oxygen as acceptor (3); oxidoreductase activity, acting on the CH-NH group of donors, quinone or similar compound as acceptor (5); oxidoreductase activity, acting on the CH-NH group of donors, flavin as acceptor (2)
